# TYPE 1 DIABETES AND AUTOIMMUNE THYROID DISEASES

Organism: Homo sapiens
Source: Enrichr library GWAS Catalog 2025
Set type: genes mapped to variants associated with a trait
Resource: https://www.ebi.ac.uk/gwas

Genes (20):
BCL2L15, BTNL2, CFB, DDR1, HSPA1L, IER3, LTA, MAGI3, MICA, NCR3, NFKBIL1, NOTCH4, PHTF1, PRRC2A, PSORS1C1, PTPN22, QRFPR, TAP2, TNXB, TRIM31
